MAPK4 (mitogen-activated protein kinase 4)
Homo sapiens, KEA3, HIPPIE library

Content: binding partners from HIPPIE

Interacting proteins (16):
- GAB1 (GRB2 associated binding protein 1)
- FASTKD5 (FASTK mitochondrial RNA regulator 5)
- SFXN2 (sideroflexin 2)
- HSP90AB1 (heat shock protein 90 alpha family class B member 1)
- HSP90AA1 (heat shock protein 90 alpha family class A member 1)
- ACSL3 (acyl-CoA synthetase long chain family member 3)
- TECR (trans-2,3-enoyl-CoA reductase)
- DUS2 (dihydrouridine synthase 2)
- CRK (CRK proto-oncogene, adaptor protein)
- MAPKAPK5 (MAPK activated protein kinase 5)
- CALML3 (calmodulin like 3)
- ATP1A1 (ATPase Na+/K+ transporting subunit alpha 1)
- PSMA7 (proteasome 20S subunit alpha 7)
- GAB2 (GRB2 associated binding protein 2)
- MAPK4 (mitogen-activated protein kinase 4)
- CCND3 (cyclin D3)
